# endosome to melanosome transport (GO:0035646)

Organism: Mus musculus
Source: miEAA, GO Annotations indirect mature

microRNAs (45):
- mmu-miR-466q
- mmu-miR-125a-3p
- mmu-miR-1946b
- mmu-miR-329-3p
- mmu-miR-362-3p
- mmu-miR-301b-3p
- mmu-miR-758-3p
- mmu-miR-875-3p
- mmu-miR-449b
- mmu-miR-3089-5p
- mmu-miR-181a-5p
- mmu-miR-466f-3p
- mmu-miR-292a-5p
- mmu-miR-3100-5p
- mmu-miR-741-3p
- mmu-miR-546
- mmu-miR-1958
- mmu-miR-706
- mmu-miR-34a-5p
- mmu-miR-34c-5p
- mmu-miR-199b-3p
- mmu-miR-15a-5p
- mmu-miR-449c-5p
- mmu-miR-449a-5p
- mmu-miR-5114
- mmu-miR-709
- mmu-miR-1195
- mmu-miR-17-5p
- mmu-miR-10b-5p
- mmu-miR-290a-5p
- mmu-miR-181d-5p
- mmu-miR-804
- mmu-miR-3097-3p
- mmu-miR-665-3p
- mmu-miR-694
- mmu-miR-717
- mmu-miR-199a-3p
- mmu-miR-181c-5p
- mmu-miR-10a-5p
- mmu-miR-1199-5p
- mmu-miR-34b-5p
- mmu-miR-490-3p
- mmu-miR-339-5p
- mmu-miR-450b-3p
- mmu-miR-181b-5p
